Organism: Homo sapiens
Source: Harmonizome dataset HMDB Metabolites of Enzymes
Set type: metabolite
Association: protein-metabolite associations by manual literature curation
Measurement: association by literature curation

Genes (108):
- AGK (acylglycerol kinase)
- AKAP13 (A-kinase anchoring protein 13)
- ARAF (A-Raf proto-oncogene, serine/threonine kinase)
- ARHGAP29 (Rho GTPase activating protein 29)
- ARHGAP45 (Rho GTPase activating protein 45)
- ARHGEF2 (Rho/Rac guanine nucleotide exchange factor 2)
- ARHGEF28 (Rho guanine nucleotide exchange factor 28)
- AWAT1 (acyl-CoA wax alcohol acyltransferase 1)
- AWAT2 (acyl-CoA wax alcohol acyltransferase 2)
- BRAF (B-Raf proto-oncogene, serine/threonine kinase)
- CDC42BPA (CDC42 binding protein kinase alpha)
- CDC42BPB (CDC42 binding protein kinase beta)
- CDC42BPG (CDC42 binding protein kinase gamma)
- CDIPT (CDP-diacylglycerol--inositol 3-phosphatidyltransferase)
- CDS1 (CDP-diacylglycerol synthase 1)
- CDS2 (CDP-diacylglycerol synthase 2)
- CEL (carboxyl ester lipase)
- CHPT1 (choline phosphotransferase 1)
- CIT (citron rho-interacting serine/threonine kinase)
- DAGLA (diacylglycerol lipase alpha)
- DAGLB (diacylglycerol lipase beta)
- DEF8 (differentially expressed in FDCP 8 homolog)
- DGAT1 (diacylglycerol O-acyltransferase 1)
- DGAT2 (diacylglycerol O-acyltransferase 2)
- DGAT2L6 (diacylglycerol O-acyltransferase 2 like 6)
- DGKA (diacylglycerol kinase alpha)
- DGKB (diacylglycerol kinase beta)
- DGKD (diacylglycerol kinase delta)
- DGKE (diacylglycerol kinase epsilon)
- DGKG (diacylglycerol kinase gamma)
- DGKH (diacylglycerol kinase eta)
- DGKI (diacylglycerol kinase iota)
- DGKK (diacylglycerol kinase kappa)
- DGKQ (diacylglycerol kinase theta)
- GAL3ST1 (galactose-3-O-sulfotransferase 1)
- GMIP (GEM interacting protein)
- KSR1 (kinase suppressor of ras 1)
- KSR2 (kinase suppressor of ras 2)
- LIPC (lipase C, hepatic type)
- LIPE (lipase E, hormone sensitive type)
- LIPF (lipase F, gastric type)
- LIPG (lipase G, endothelial type)
- LPL (lipoprotein lipase)
- MOGAT1 (monoacylglycerol O-acyltransferase 1)
- MOGAT2 (monoacylglycerol O-acyltransferase 2)
- MOGAT3 (monoacylglycerol O-acyltransferase 3)
- MYO9B (myosin IXB)
- PCYT1A (phosphate cytidylyltransferase 1A, choline)
- PGS1 (phosphatidylglycerophosphate synthase 1)
- PITPNM1 (phosphatidylinositol transfer protein membrane associated 1)
- PLCB1 (phospholipase C beta 1)
- PLCB2 (phospholipase C beta 2)
- PLCB3 (phospholipase C beta 3)
- PLCB4 (phospholipase C beta 4)
- PLCD1 (phospholipase C delta 1)
- PLCD3 (phospholipase C delta 3)
- PLCD4 (phospholipase C delta 4)
- PLCE1 (phospholipase C epsilon 1)
- PLCG1 (phospholipase C gamma 1)
- PLCG2 (phospholipase C gamma 2)
- PLCH1 (phospholipase C eta 1)
- PLCH2 (phospholipase C eta 2)
- PLCZ1 (phospholipase C zeta 1)
- PLEKHM1 (pleckstrin homology and RUN domain containing M1)
- PLEKHM3 (pleckstrin homology domain containing M3)
- PLPP1 (phospholipid phosphatase 1)
- PLPP2 (phospholipid phosphatase 2)
- PLPP3 (phospholipid phosphatase 3)
- PNLIP (pancreatic lipase)
- PNLIPRP1 (pancreatic lipase related protein 1)
- PNLIPRP2 (pancreatic lipase related protein 2 (gene/pseudogene))
- PNLIPRP3 (pancreatic lipase related protein 3)
- PNPLA2 (patatin like domain 2, triacylglycerol lipase)
- PNPLA3 (patatin like domain 3, 1-acylglycerol-3-phosphate O-acyltransferase)
- PNPLA4 (patatin like domain 4, phospholipase and triacylglycerol lipase)
- PRKCA (protein kinase C alpha)
- PRKCB (protein kinase C beta)
- PRKCD (protein kinase C delta)
- PRKCE (protein kinase C epsilon)
- PRKCG (protein kinase C gamma)
- PRKCH (protein kinase C eta)
- PRKCI (protein kinase C iota)
- PRKCQ (protein kinase C theta)
- PRKCZ (protein kinase C zeta)
- PRKD1 (protein kinase D1)
- PRKD2 (protein kinase D2)
- PRKD3 (protein kinase D3)
- RAF1 (Raf-1 proto-oncogene, serine/threonine kinase)
- RAPGEF2 (Rap guanine nucleotide exchange factor 2)
- RASGRP1 (RAS guanyl releasing protein 1)
- RASGRP2 (RAS guanyl releasing protein 2)
- RASGRP4 (RAS guanyl releasing protein 4)
- RASSF1 (Ras association domain family member 1)
- ROCK1 (Rho associated coiled-coil containing protein kinase 1)
- ROCK2 (Rho associated coiled-coil containing protein kinase 2)
- SGMS1 (sphingomyelin synthase 1)
- SGMS2 (sphingomyelin synthase 2)
- SLC27A1 (solute carrier family 27 member 1)
- STAC3 (SH3 and cysteine rich domain 3)
- TNS2 (tensin 2)
- TRPC3 (transient receptor potential cation channel subfamily C member 3)
- TRPC6 (transient receptor potential cation channel subfamily C member 6)
- TRPC7 (transient receptor potential cation channel subfamily C member 7)
- UNC13A (unc-13 homolog A)
- UNC13B (unc-13 homolog B)
- UNC13C (unc-13 homolog C)
- VAV2 (vav guanine nucleotide exchange factor 2)
- VAV3 (vav guanine nucleotide exchange factor 3)

Gene set: DG(18:1n9/0:0/22:4n6)
Link: http://www.hmdb.ca/metabolites/HMDB56208
